Organism: Xenopus tropicalis
Source: Alliance of Genome Resources disease annotations
Evidence codes: IEA electronic annotation

Associated genes (184):
- LOC101734776: implicated via orthology, IEA based on H1-2 (Hsa)
- csf3: implicated via orthology, IEA based on CSF3 (Hsa)
- LOC101734865: implicated via orthology, IEA based on ABO (Hsa)
- mhc1-uba7.5: implicated via orthology, IEA based on HFE (Hsa)
- mtr: implicated via orthology, IEA based on MTR (Hsa)
- hdac4: marker via orthology, IEA based on HDAC4 (Hsa)
- cyp2a6.4: implicated via orthology, IEA based on CYP2B6 (Hsa)
- dnmt3a: implicated via orthology, IEA based on DNMT3A (Hsa)
- mhc1-uba7.2 (major histocompatibility complex, class 1, UB alpha chain, subfamily 7, member 2): implicated via orthology, IEA based on HFE (Hsa)
- LOC116406760: implicated via orthology, IEA based on ABO (Hsa)
- eng: marker via orthology, IEA based on ENG (Hsa)
- mhc1-uba13: implicated via orthology, IEA based on HFE (Hsa)
- LOC108646285: implicated via orthology, IEA based on H1-2 (Hsa)
- ercc1: implicated via orthology, IEA based on ERCC1 (Hsa)
- mhc1-uba15: implicated via orthology, IEA based on HFE (Hsa)
- LOC100498492 (histone H1B): implicated via orthology, IEA based on H1-2 (Hsa)
- LOC101730703: implicated via orthology, IEA based on H1-2 (Hsa)
- cdkn2b: implicated via orthology, IEA based on CDKN2A (Hsa)
- bax: implicated via orthology, IEA based on BAX (Hsa)
- LOC100487054: marker via orthology, IEA based on CYP3A5 (Hsa) | implicated via orthology, IEA based on CYP3A5 (Hsa)
- gnb1: implicated via orthology, IEA based on GNB1 (Hsa)
- mhc1-uba16: implicated via orthology, IEA based on HFE (Hsa)
- LOC100494106: implicated via orthology, IEA based on CYP2D6 (Hsa)
- hmga2: implicated via orthology, IEA based on HMGA2 (Hsa)
- meis2: implicated via orthology, IEA based on CUP9 (Sce)
- nos3: implicated via orthology, IEA based on NOS3 (Hsa)
- LOC101734628: implicated via orthology, IEA based on H1-2 (Hsa)
- LOC100495518: implicated via orthology, IEA based on CYP2D6 (Hsa)
- nras (neuroblastoma RAS viral (v-ras) oncogene homolog): implicated via orthology, IEA based on NRAS (Hsa)
- dntt: marker via orthology, IEA based on DNTT (Hsa)
- mhc1-uba7.4: implicated via orthology, IEA based on HFE (Hsa)
- hlf: implicated via orthology, IEA based on ces-2 (Cel)
- cyp2a6.6 (cytochrome P450 family 2 subfamily A member 6 gene 6): implicated via orthology, IEA based on CYP2B6 (Hsa)
- cyp2a6.10: implicated via orthology, IEA based on CYP2B6 (Hsa)
- ikzf1 (IKAROS family zinc finger 1): implicated via orthology, IEA based on IKZF1 (Hsa)
- LOC101732157 (histone H1B): implicated via orthology, IEA based on H1-2 (Hsa)
- bcl2l1: implicated via orthology, IEA based on BCL2L1 (Hsa)
- abo: implicated via orthology, IEA based on ABO (Hsa)
- LOC116409809: implicated via orthology, IEA based on H1-2 (Hsa)
- LOC101733009: implicated via orthology, IEA based on H1-2 (Hsa)
- gsr: marker via orthology, IEA based on GSR (Hsa)
- mhc1-uba12: implicated via orthology, IEA based on HFE (Hsa)
- abcc2: implicated via orthology, IEA based on ABCC2 (Hsa)
- cyp3a4: marker via orthology, IEA based on CYP3A5 (Hsa) | implicated via orthology, IEA based on CYP3A5 (Hsa)
- xrcc1: implicated via orthology, IEA based on XRCC1 (Hsa)
- mhc1-uba16.3: implicated via orthology, IEA based on HFE (Hsa)
- LOC100495663: implicated via orthology, IEA based on H1-2 (Hsa)
- mhc1-uba13.4 (major histocompatibility complex, class 1, UB alpha chain, subfamily 13, member 4): implicated via orthology, IEA based on HFE (Hsa)
- snrpe: marker via orthology, IEA based on SNRPE (Hsa)
- LOC100487846: marker via orthology, IEA based on CYP3A5 (Hsa) | implicated via orthology, IEA based on CYP3A5 (Hsa)
- LOC101730806: implicated via orthology, IEA based on H1-2 (Hsa)
- LOC101730473: implicated via orthology, IEA based on H1-2 (Hsa)
- LOC116411628 (histone H1B-like): implicated via orthology, IEA based on H1-2 (Hsa)
- LOC101732699: implicated via orthology, IEA based on H1-2 (Hsa)
- gh2: implicated via orthology, IEA based on GH1 (Hsa)
- mhc1-uda: implicated via orthology, IEA based on HFE (Hsa)
- cyp2a6.2: implicated via orthology, IEA based on CYP2B6 (Hsa)
- h1-5: implicated via orthology, IEA based on H1-2 (Hsa)
- cyp1a1: implicated via orthology, IEA based on CYP1A1 (Hsa)
- LOC105946059: implicated via orthology, IEA based on EPHX1 (Hsa)
- mhc1-uba7.6: implicated via orthology, IEA based on HFE (Hsa)
- mhc1-uba6 (major histocompatibility complex, class 1, UB alpha chain, subfamily 6, member 1): implicated via orthology, IEA based on HFE (Hsa)
- LOC101731511: implicated via orthology, IEA based on CYP2D6 (Hsa)
- cyp3a4.2: implicated via orthology, IEA based on CYP3A5 (Hsa) | marker via orthology, IEA based on CYP3A5 (Hsa)
- LOC100491908: implicated via orthology, IEA based on ABO (Hsa)
- aicda: marker via orthology, IEA based on AICDA (Hsa)
- dbp: implicated via orthology, IEA based on ces-2 (Cel)
- LOC116407574: implicated via orthology, IEA based on H1-2 (Hsa)
- itpa: implicated via orthology, IEA based on ITPA (Hsa)
- cyp2a6.9: implicated via orthology, IEA based on CYP2B6 (Hsa)
- LOC101734349: implicated via orthology, IEA based on H1-2 (Hsa)
- LOC100491571: implicated via orthology, IEA based on ABO (Hsa)
- abo.4: implicated via orthology, IEA based on ABO (Hsa)
- LOC100488698: implicated via orthology, IEA based on H1-2 (Hsa)
- LOC101731527: implicated via orthology, IEA based on H1-2 (Hsa)
- LOC101730903 (histone H1B-like): implicated via orthology, IEA based on H1-2 (Hsa)
- XB5769266: implicated via orthology, IEA based on CYP2D6 (Hsa)
- mr1l: implicated via orthology, IEA based on HFE (Hsa)
- fas: marker via orthology, IEA based on FAS (Hsa)
- mthfr: implicated via orthology, IEA based on MTHFR (Hsa)
- LOC101735136: implicated via orthology, IEA based on H1-2 (Hsa)
- LOC100497764 (histone H1B): implicated via orthology, IEA based on H1-2 (Hsa)
- notch3: implicated via orthology, IEA based on Notch3 (Mmu)
- LOC100495494: implicated via orthology, IEA based on H1-2 (Hsa)
- mhc1-uba13.2: implicated via orthology, IEA based on HFE (Hsa)
- LOC116410450 (cytochrome P450 2D20-like): implicated via orthology, IEA based on CYP2D6 (Hsa)
- pknox1 (PBX/knotted 1 homeobox 1): implicated via orthology, IEA based on CUP9 (Sce)
- mhc1-uca: implicated via orthology, IEA based on HFE (Hsa)
- tpmt: implicated via orthology, IEA based on TPMT (Hsa)
- il10: marker via orthology, IEA based on IL10 (Hsa)
- LOC100497289: implicated via orthology, IEA based on H1-2 (Hsa)
- nqo1: implicated via orthology, IEA based on NQO1 (Hsa)
- cfb: implicated via orthology, IEA based on CFB (Hsa)
- cast: marker via orthology, IEA based on CAST (Hsa)
- XB22062350: implicated via orthology, IEA based on NAT2 (Hsa)
- ezh2: implicated via orthology, IEA based on Ezh2 (Mmu)
- LOC101730918: implicated via orthology, IEA based on H1-2 (Hsa)
- irf4: implicated via orthology, IEA based on IRF4 (Hsa)
- kras: implicated via orthology, IEA based on KRAS (Hsa)
- mhc1-uba7.3: implicated via orthology, IEA based on HFE (Hsa)
- mhc1-uba2.2: implicated via orthology, IEA based on HFE (Hsa)
- LOC116407570: implicated via orthology, IEA based on H1-2 (Hsa)
- dpyd: implicated via orthology, IEA based on DPYD (Hsa)
- LOC100490728: implicated via orthology, IEA based on HFE (Hsa)
- tcn2: marker via orthology, IEA based on TCN2 (Hsa)
- mtrr: implicated via orthology, IEA based on MTRR (Hsa)
- LOC100490385: implicated via orthology, IEA based on GSTP1 (Hsa)
- kdm3b: marker via orthology, IEA based on KDM3B (Hsa)
- cyp2a6.5 (cytochrome P450 family 2 subfamily A member 6 gene 5): implicated via orthology, IEA based on CYP2B6 (Hsa)
- ttc12: implicated via orthology, IEA based on TTC12 (Hsa)
- tert (telomerase reverse transcriptase): marker via orthology, IEA based on TERT (Hsa)
- LOC116407575: implicated via orthology, IEA based on H1-2 (Hsa)
- tyms: implicated via orthology, IEA based on TYMS (Hsa)
- mhc1-uba13.3: implicated via orthology, IEA based on HFE (Hsa)
- LOC101730710: implicated via orthology, IEA based on GSTP1 (Hsa)
- f3: marker via orthology, IEA based on F3 (Hsa)
- nbn: implicated via orthology, IEA based on NBN (Hsa)
- h1-6: implicated via orthology, IEA based on H1-2 (Hsa)
- cyp2a6.7: implicated via orthology, IEA based on CYP2B6 (Hsa)
- gfi1b: marker via orthology, IEA based on GFI1B (Hsa)
- cd79b: marker via orthology, IEA based on CD79B (Hsa)
- ccnd1: marker via orthology, IEA based on CCND1 (Hsa)
- dhfr: implicated via orthology, IEA based on DHFR (Hsa) | marker via orthology, IEA based on DHFR (Hsa)
- bcl2: marker via orthology, IEA based on BCL2 (Hsa)
- ifng: implicated via orthology, IEA based on IFNG (Hsa)
- mhc2-dab: implicated via orthology, IEA based on HLA-DQB1 (Hsa)
- hdac2: marker via orthology, IEA based on HDAC2 (Hsa)
- ercc2: implicated via orthology, IEA based on ERCC2 (Hsa)
- tm9sf2: marker via orthology, IEA based on TM9SF2 (Hsa)
- cyba: marker via orthology, IEA based on CYBA (Hsa)
- mhc2-daa: implicated via orthology, IEA based on HLA-DQA1 (Hsa)
- flt3: implicated via orthology, IEA based on FLT3 (Hsa)
- pten: implicated via orthology, IEA based on Pten (Mmu)
- mhc1-uaa: implicated via orthology, IEA based on HFE (Hsa)
- gpi: marker via orthology, IEA based on GPI (Hsa)
- LOC101734931: implicated via orthology, IEA based on H1-2 (Hsa)
- meis1: implicated via orthology, IEA based on CUP9 (Sce)
- LOC100492907: implicated via orthology, IEA based on ABO (Hsa)
- mhc1-uba1.2: implicated via orthology, IEA based on HFE (Hsa)
- meis3: implicated via orthology, IEA based on CUP9 (Sce)
- pon2: implicated via orthology, IEA based on PON1 (Hsa)
- abo.2: implicated via orthology, IEA based on ABO (Hsa)
- mhc1-uba14: implicated via orthology, IEA based on HFE (Hsa)
- LOC100485239 (histone H1B): implicated via orthology, IEA based on H1-2 (Hsa)
- fga: marker via orthology, IEA based on FGA (Hsa)
- cyp2a6.8: implicated via orthology, IEA based on CYP2B6 (Hsa)
- bcr: implicated via orthology, IEA based on BCR (Hsa)
- hdac1: marker via orthology, IEA based on HDAC1 (Hsa)
- cyp3a5: implicated via orthology, IEA based on CYP3A5 (Hsa) | marker via orthology, IEA based on CYP3A5 (Hsa)
- gpx1: implicated via orthology, IEA based on GPX1 (Hsa)
- crebbp: implicated via orthology, IEA based on CREBBP (Hsa)
- mhc1-uba16.2: implicated via orthology, IEA based on HFE (Hsa)
- LOC100496974 (histone H1B): implicated via orthology, IEA based on H1-2 (Hsa)
- gstt1: implicated via orthology, IEA based on GSTT1 (Hsa)
- abcg2: marker via orthology, IEA based on ABCG2 (Hsa)
- LOC100493093 (histone H1B): implicated via orthology, IEA based on H1-2 (Hsa)
- gstm1: implicated via orthology, IEA based on GSTM1 (Hsa)
- LOC100496496: implicated via orthology, IEA based on H1-2 (Hsa)
- LOC100495359: implicated via orthology, IEA based on CYP2D6 (Hsa)
- pknox2: implicated via orthology, IEA based on CUP9 (Sce)
- XB5900552 (histone H1B): implicated via orthology, IEA based on H1-2 (Hsa)
- lmo2: implicated via orthology, IEA based on Lmo2 (Mmu)
- mhc1-uba5: implicated via orthology, IEA based on HFE (Hsa)
- tef: implicated via orthology, IEA based on ces-2 (Cel)
- cd86: marker via orthology, IEA based on CD86 (Hsa)
- LOC100498235 (histone H1B-like): implicated via orthology, IEA based on H1-2 (Hsa)
- LOC108645423: implicated via orthology, IEA based on H1-2 (Hsa)
- LOC116407573: implicated via orthology, IEA based on H1-2 (Hsa)
- nup214: implicated via orthology, IEA based on NUP214 (Hsa)
- LOC100496657: implicated via orthology, IEA based on H1-2 (Hsa)
- LOC100491742: implicated via orthology, IEA based on ABO (Hsa)
- kdm6a: implicated via orthology, IEA based on KDM6A (Hsa)
- myc (MYC proto-oncogene, bHLH transcription factor): marker via orthology, IEA based on MYC (Hsa)
- pax5: implicated via orthology, IEA based on PAX5 (Hsa)
- ephx1: implicated via orthology, IEA based on EPHX1 (Hsa)
- hk1: implicated via orthology, IEA based on HK1 (Hsa)
- LOC116407572: implicated via orthology, IEA based on H1-2 (Hsa)
- h1-3 (H1.3 linker histone, cluster member): implicated via orthology, IEA based on H1-2 (Hsa)
- azgp1 (provisional): implicated via orthology, IEA based on HFE (Hsa)
- mhc1-uba4: implicated via orthology, IEA based on HFE (Hsa)
- kmt2a: implicated via orthology, IEA based on Kmt2a (Mmu)
- kdm2b: marker via orthology, IEA based on KDM2B (Hsa)
- LOC100495870: implicated via orthology, IEA based on H1-2 (Hsa)
- tal1: implicated via orthology, IEA based on TAL1 (Hsa)

Further genes annotated to more specific terms (60):
- LOC734139 (novel aldo-keto reductase family 1 c (akr1c) protein)
- XB5895996 (provisional ortholog of carbonyl reductase 1)
- stat5b (signal transducer and activator of transcription 5B)
- tnfrsf10b (tumor necrosis factor receptor superfamily member 10b)
- cd68 (CD68 molecule)
- LOC100497748 (thrombomodulin)
- cd80 (CD80 molecule)
- phf6 (PHD finger protein 6)
- LOC116406858 (high affinity immunoglobulin gamma Fc receptor I-like)
- rpl10 (ribosomal protein L10)
- lyl1
- akr1c2 (aldo-keto reductase family 1, member C2)
- card11 (caspase recruitment domain family member 11)
- il1b (interleukin 1 beta)
- cd274 (CD274 molecule)
- cntn2 (contactin 2)
- tnfsf13 (TNF superfamily member 13)
- LOC116406860 (Fc receptor-like protein 3)
- cd40 (CD40 molecule, TNF receptor superfamily member 5)
- bcl11a (BCL11A, BAF complex component)
- ctcf (CCCTC-binding factor)
- btk (Bruton tyrosine kinase)
- LOC100494743 (intercellular adhesion molecule 5)
- akr1c4 (aldo-keto reductase family 1, member C4)
- cxcr4 (C-X-C motif chemokine receptor 4)
- abl1 (ABL proto-oncogene 1, non-receptor tyrosine kinase)
- akr1c3 (aldo-keto reductase family 1, member C3)
- ms4a1 (membrane spanning 4-domains A1)
- zeb2 (zinc finger E-box binding homeobox 2)
- dmbt1l (deleted in malignant brain tumors 1 protein like)
- rpl5 (ribosomal protein L5)
- jak1 (Janus kinase 1 (a protein tyrosine kinase))
- tlx1 (T cell leukemia homeobox 1)
- f13a1 (coagulation factor XIII, A1 polypeptide)
- LOC100494522 (aldo-keto reductase family 1 member C1 homolog)
- notch1 (notch 1 receptor)
- il6 (interleukin 6)
- LOC100494903 (intercellular adhesion molecule 5)
- tes (testin LIM domain protein)
- pecam1 (platelet and endothelial cell adhesion molecule 1)
- apoe (apolipoprotein E)
- rpl11 (ribosomal protein L11)
- LOC101733893 (prostaglandin-E(2) 9-reductase-like)
- LOC105946938 (interleukin-1 beta-like)
- tp53 (tumor protein p53)
- cd40lg (CD40 ligand (TNF superfamily, member 5, hyper-IgM syndrome))
- LOC116409681 (aldo-keto reductase family 1 member C15-like)
- LOC116406435 (aldo-keto reductase family 1 member C15-like)
- tnf (tumor necrosis factor)
- ccdc50 (coiled-coil domain containing 50)
- pdgfra (platelet derived growth factor receptor alpha)
- dkc1 (dyskeratosis congenita 1, dyskerin)
- foxp3 (forkhead box P3)
- nup98 (nucleoporin 98)
- myb (MYB proto-oncogene, transcription factor)
- brd2 (bromodomain containing 2)
- jak3 (Janus kinase 3 (a protein tyrosine kinase, leukocyte))
- cbl (Cbl proto-oncogene, E3 ubiquitin protein ligase)
- thbd (thrombomodulin)
- ctla4 (cytotoxic T-lymphocyte associated protein 4)

Disease: acute lymphoblastic leukemia
A acute leukemia that is characterized by over production of lymphoblasts.
Identifier: DOID:9952
Synonyms: acute lymphoblastic leukaemia; acute lymphoblastic leukemia, adult; acute lymphoblastic leukemia, L1; acute lymphoblastic leukemia, L2; acute lymphoblastic leukemia, Philadelphia-positive; acute lymphocytic leukaemia
Parent terms: is a acute leukemia
Child terms with annotated genes: childhood acute lymphocytic leukemia (2); B-cell acute lymphoblastic leukemia (59); T-cell acute lymphoblastic leukemia (38); adult acute lymphocytic leukemia (2)
